# thyroid hormone binding

Organism: Gallus gallus
Source: Gene Ontology annotations
Aspect: molecular function
Evidence codes: EXP inferred from experiment; IBA biological aspect of ancestor; IDA direct assay; IEA electronic annotation; ISS sequence or structural similarity

Binding to thyroxine (T4) or triiodothyronine (T3), tyrosine-based hormones produced by the thyroid gland.

Genes annotated directly (7):
- CRYM (crystallin mu): enables, IBA; IEA
- TTR (transthyretin): enables, IDA PMID:1833190
- ALDH1A3 (aldehyde dehydrogenase 1 family member A3): enables, IEA
- LOC112531842: enables, IEA
- THRA (thyroid hormone receptor alpha): enables, ISS; IEA
- THRB (thyroid hormone receptor beta): enables, ISS
- CTSH (cathepsin H): enables, IEA

Complexes and other annotated entities (1):
- RXRalpha-TRalpha nuclear hormone receptor complex: enables, EXP PMID:22474364

Identifier: GO:0070324
Parent terms: is a hormone binding
